Organism: Homo sapiens
Source: Probes & Drugs

Targets (4):
- F10 (coagulation factor X): biochemical pActivity 4.32
- F2 (coagulation factor II, thrombin): biochemical pActivity 7.64
- PLG (plasminogen): biochemical pActivity 5.08
- PRSS2 (serine protease 2): biochemical pActivity 6.85

Compound: ICX5609268
